Organism: Homo sapiens
Source: DISEASES (Jensen lab), knowledge channel; confidence from 1 to 5

Genes annotated directly: confidence 5, MedlinePlus (7):
GABRD, GABRG2, SCN1A, SCN1B, SCN2A, SCN9A, STX1B

Term: Idiopathic Generalized Epilepsy
This s a type of epilepsy where seizures originate from both sides of the brain simultaneously, with no identifiable structural abnormality. It is characterized by generalized seizures, including absence, myoclonic, and generalized tonic-clonic seizures. IGE is often considered genetic, with a predisposition to seizures due to genetic factors.
Identifier: DOID:9009315
Synonyms: EIG; genetic generalized epilepsy; primary generalized epilepsy
Parent terms: is a generalized epilepsy
Child terms with annotated genes: generalized epilepsy with febrile seizures plus (7)
